Organism: Mus musculus
Source: Mouse Genome Informatics, Mammalian Phenotype annotations of single-gene genotypes

Genes whose perturbation gives this phenotype (9):
- Xpc (xeroderma pigmentosum, complementation group C): Xpc<tm1Brd>/Xpc<tm1Brd> PMID:7675084
- Gadd45a (growth arrest and DNA-damage-inducible 45 alpha): Gadd45a<tm1Ajf>/Gadd45a<tm1Ajf> PMID:12499274
- Xpa (xeroderma pigmentosum, complementation group A): Xpa<tm1Hvs>/Xpa<tm1Hvs> PMID:16904611; Xpa<tm1Tnka>/Xpa<tm1Tnka> PMID:7675085
- E2f1 (E2F transcription factor 1): E2f1<tm1.1Dgj>/E2f1<tm1.1Dgj> PMID:24741006
- Ercc2 (excision repair cross-complementing rodent repair deficiency, complementation group 2): Ercc2<tm1Jhjh>/Ercc2<tm2(ERCC2)Jhjh> PMID:9651581; Ercc2<tm3Jhjh>/Ercc2<tm3Jhjh> PMID:16904611
- Ptch1 (patched 1): Ptch1<tm1Mps>/Ptch1<+> PMID:10545995
- Ercc8 (excision repaiross-complementing rodent repair deficiency, complementation group 8): Ercc8<tm1Jhjh>/Ercc8<tm1Jhjh> PMID:12509261
- Ddb2 (damage specific DNA binding protein 2): Ddb2<tm1Linn>/Ddb2<tm1Linn> PMID:14769931; Ddb2<tm1Linn>/Ddb2<+> PMID:14769931
- Polh (polymerase (DNA directed), eta (RAD 30 related)): Polh<tm1.1Rak>/Polh<+> PMID:16397220; Polh<tm2Fmh>/Polh<tm2Fmh> PMID:17015482; Polh<tm2Fmh>/Polh<+> PMID:17015482

Phenotype: increased incidence of tumors by UV-induction
higher than normal frequency of tumor incidence induced by exposure to ultraviolet light
Identifier: MP:0004501
Synonyms: increased incidence of tumours by UV-induction; increased incidence of UV-induced tumors; increased incidence of UV-induced tumours
Parent terms: is a increased incidence of induced tumors; is a abnormal response to radiation
